Organism: Sus scrofa
Source: Gene Ontology annotations
Aspect: biological process
Evidence codes: IEA electronic annotation; IMP mutant phenotype

Genes annotated directly (2):
- GPR3 (G protein-coupled receptor 3): involved in, IMP PMID:22685609
- WEE2 (WEE2 oocyte meiosis inhibiting kinase): involved in, IEA

Further genes annotated to more specific terms (1):
PRKACA

GO term: negative regulation of oocyte maturation
Any process that stops, prevents or reduces the frequency, rate or extent of oocyte maturation.
Identifier: GO:1900194
Synonyms: down regulation of oocyte maturation; down-regulation of oocyte maturation; downregulation of oocyte maturation
Parent terms: is a regulation of oocyte maturation; is a negative regulation of cell maturation; is a negative regulation of reproductive process
Regulates: negatively regulates oocyte maturation
Child terms with annotated genes: negative regulation of meiotic cell cycle process involved in oocyte maturation (3)
